SPZ1 (Homo sapiens): relations recorded in curated interaction databases

SPZ1 interacts with APP (BioGRID) [PMID 21244100, 21832049]; CCDC138 (IntAct/BioGRID) [PMID 35140242]; CEP131 (IntAct/BioGRID) [PMID 35140242]; DTNA (IntAct/BioGRID) [PMID 26186194, 28514442, 33961781, 35140242]; DTNB (IntAct/BioGRID) [PMID 25416956, 31515488, 32296183]; EXOC4 (IntAct/BioGRID) [PMID 35140242]; GAPDHS (IntAct/BioGRID) [PMID 26186194, 28514442, 33961781]; HERC2 (IntAct/BioGRID) [PMID 26186194, 28514442, 33961781, 35140242]; HOXB9 (IntAct/BioGRID) [PMID 20211142]; KDM1A (IntAct/BioGRID) [PMID 23455924]; NAP1L4 (IntAct/BioGRID) [PMID 35140242]; NEURL4 (IntAct/BioGRID) [PMID 26186194, 28514442, 33961781]; OFD1 (IntAct/BioGRID) [PMID 35140242]; PCM1 (IntAct/BioGRID) [PMID 35140242]; RET (BioGRID) [PMID 35140242]; SNTA1 (IntAct/BioGRID) [PMID 26186194, 28514442]; SNTB1 (IntAct/BioGRID) [PMID 35140242]; SNTB2 (IntAct/BioGRID) [PMID 26186194, 28514442, 35140242]; UBE2O (IntAct/BioGRID) [PMID 35140242]; VHL (BioGRID) [PMID 35205757].